eczema herpeticum
Homo sapiens, Rat Genome Database disease ontology annotations

A herpes simplex that results in infection located in skin, effected by preexisting dermatosis, has material basis in Human herpesvirus 1 (Simplexvirus humanalpha1) or 2 (Simplexvirus humanalpha2). The infection has symptom watery blisters, has symptom fever, and has symptom swelling of the lymph nodes.

Identifier: DOID:9123
Synonyms: eczema vaccinatum; herpes simplex dermatitis; herpes simplex dermatitis of eyelid; herpes simplex eyelid dermatitis; herpes simplex virus dermatitis; herpes simplex virus eyelid dermatitis
Parent terms: is a herpes simplex; is a Eczematous Skin Diseases
Evidence codes: IAGP association of genotype and phenotype; IEP expression pattern

Genes annotated directly (2):
- IDO1 (indoleamine 2,3-dioxygenase 1): severity, IEP PMID:26198597
- IFNG (interferon gamma): IEP PMID:21458658 | susceptibility, IAGP PMID:21458658
